GO term: positive regulation of ribosomal small subunit export from nucleus
Species: Mus musculus
Database: Gene Ontology annotations
Description: Any process that activates or increases the frequency, rate or extent of ribosomal small subunit export from nucleus.
Identifier: GO:2000208
Synonyms: positive regulation of ribosomal small subunit export from cell nucleus; positive regulation of ribosomal small subunit export out of nucleus; positive regulation of ribosomal small subunit transport from nucleus to cytoplasm; positive regulation of ribosomal small subunit-nucleus export
Parent terms: is a positive regulation of ribosomal subunit export from nucleus; is a regulation of ribosomal small subunit export from nucleus
Regulates: positively regulates ribosomal small subunit export from nucleus
Aspect: biological process
Evidence codes: IEA electronic annotation; ISO sequence orthology

Genes annotated directly (1):
- Riok2 (RIO kinase 2): involved in, IEA; ISO
